# Selective immunoglobulin A deficiency

Organism: Homo sapiens
Source: Enrichr library DisGeNET
Set type: genes associated with a disease
Resource: https://www.disgenet.org

Genes (14):
IL5 TNFRSF13B AGA CD19 HLA-DRB5 SDC1 CD40 IGAD1 RAG1 IL10 TNF IL21 C3 IFIH1
